Disease: gastrointestinal carcinoma
Species: Danio rerio
Database: Alliance of Genome Resources disease annotations
Description: A gastrointestinal system cancer that has material basis in epithelial cells.
Identifier: DOID:0050922
Synonyms: digestive system carcinoma
Parent terms: is a carcinoma; is a gastrointestinal system cancer
Evidence codes: IEA electronic annotation

Associated genes (2):
- grb7 (growth factor receptor bound protein 7): marker via orthology, IEA based on GRB7 (Hsa)
- nod2 (nucleotide-binding oligomerization domain containing 2): implicated via orthology, IEA based on NOD2 (Hsa)
